GO term: positive regulation of protein geranylgeranylation
Species: Arabidopsis thaliana
Database: Gene Ontology annotations
Description: Any process that activates or increases the frequency, rate or extent of protein geranylgeranylation.
Identifier: GO:2000541
Synonyms: positive regulation of protein amino acid geranylgeranylation
Parent terms: is a positive regulation of protein modification process; is a regulation of protein geranylgeranylation
Regulates: positively regulates protein geranylgeranylation
Aspect: biological process
Evidence codes: IDA direct assay

Genes annotated directly (1):
- REP (Rab escort protein): acts upstream of or within, IDA PMID:15854662
